Disease: hyperglycemia
Species: Mus musculus
Database: Alliance of Genome Resources disease annotations
Description: Abnormally high BLOOD GLUCOSE level.
Identifier: DOID:4195
Synonyms: Hyperglycemias; Postprandial Hyperglycemia; Postprandial Hyperglycemias
Parent terms: is a glucose metabolism disease
Child terms with annotated genes: glucose intolerance (17)
Evidence codes: IEA electronic annotation

Associated genes (62):
- Ada (adenosine deaminase): marker via orthology, IEA based on Ada (Rno)
- Adipor1 (adiponectin receptor 1): marker via orthology, IEA based on Adipor1 (Rno)
- Adrb1 (adrenergic receptor, beta 1): marker via orthology, IEA based on Adrb1 (Rno)
- Akr1b1 (aldo-keto reductase family 1 member B): marker via orthology, IEA based on Akr1b1 (Rno)
- Avp (arginine vasopressin): implicated via orthology, IEA based on Avp (Rno)
- Cbl (Cbl proto-oncogene): marker via orthology, IEA based on Cbl (Rno)
- Ccl11 (C-C motif chemokine ligand 11): marker via orthology, IEA based on CCL11 (Hsa)
- Cntf (ciliary neurotrophic factor): marker via orthology, IEA based on Cntf (Rno)
- Cycs (cytochrome c, somatic): implicated via orthology, IEA based on CYC1 (Sce)
- Cyct (cytochrome c, testis): implicated via orthology, IEA based on CYC1 (Sce)
- Cyp11a1 (cytochrome P450, family 11, subfamily a, polypeptide 1): marker via orthology, IEA based on Cyp11a1 (Rno)
- Cyp2c29 (cytochrome P450, family 2, subfamily c, polypeptide 29): implicated via orthology, IEA based on CYP2C9 (Hsa)
- Cyp2c37 (cytochrome P450, family 2. subfamily c, polypeptide 37): implicated via orthology, IEA based on CYP2C9 (Hsa)
- Cyp2c38 (cytochrome P450, family 2, subfamily c, polypeptide 38): implicated via orthology, IEA based on CYP2C9 (Hsa)
- Cyp2c39 (cytochrome P450, family 2, subfamily c, polypeptide 39): implicated via orthology, IEA based on CYP2C9 (Hsa)
- Cyp2c50 (cytochrome P450, family 2, subfamily c, polypeptide 50): implicated via orthology, IEA based on CYP2C9 (Hsa)
- Dock8 (dedicator of cytokinesis 8): implicated via orthology, IEA based on Dock8 (Rno)
- Drd1 (dopamine receptor D1): marker via orthology, IEA based on Drd1 (Rno)
- Epas1 (endothelial PAS domain protein 1): marker via orthology, IEA based on Epas1 (Rno)
- F2 (coagulation factor II): marker via orthology, IEA based on F2 (Hsa)
- F7 (coagulation factor VII): marker via orthology, IEA based on F7 (Hsa)
- Gck (glucokinase): implicated via orthology, IEA based on GLK1 (Sce)
- Gip (gastric inhibitory polypeptide): marker via orthology, IEA based on GIP (Hsa)
- Gipr (gastric inhibitory polypeptide receptor): marker via orthology, IEA based on Gipr (Rno)
- Glp1r (glucagon-like peptide 1 receptor): implicated via orthology, IEA based on Glp1r (Rno)
- Glrx5 (glutaredoxin 5): implicated via orthology, IEA based on GLRX5 (Hsa)
- Gpx1 (glutathione peroxidase 1): implicated via orthology, IEA based on GPX1 (Hsa)
- Grk2 (G protein-coupled receptor kinase 2): implicated via orthology, IEA based on Grk2 (Rno)
- Hcrt (hypocretin): marker via orthology, IEA based on Hcrt (Rno)
- Hcrtr2 (hypocretin (orexin) receptor 2): marker via orthology, IEA based on Hcrtr2 (Rno)
- Hp (haptoglobin): implicated via orthology, IEA based on HP (Hsa)
- Hrh3 (histamine receptor H3): implicated via orthology, IEA based on Hrh3 (Rno)
- Hspd1 (heat shock protein 1 (chaperonin)): marker via orthology, IEA based on Hspd1 (Rno)
- Hspg2 (perlecan (heparan sulfate proteoglycan 2)): marker via orthology, IEA based on HSPG2 (Hsa)
- Htr2a (5-hydroxytryptamine (serotonin) receptor 2A): implicated via orthology, IEA based on Htr2a (Rno)
- Icam1 (intercellular adhesion molecule 1): marker via orthology, IEA based on Icam1 (Rno)
- Il1a (interleukin 1 alpha): marker via orthology, IEA based on IL1A (Hsa)
- Il1b (interleukin 1 beta): marker via orthology, IEA based on Il1b (Rno)
- Il1rn (interleukin 1 receptor antagonist): marker via orthology, IEA based on IL1RN (Hsa)
- Il6 (interleukin 6): marker via orthology, IEA based on IL6 (Hsa)
- Itgam (integrin alpha M): marker via orthology, IEA based on ITGAM (Hsa)
- Itgav (integrin alpha V): marker via orthology, IEA based on ITGAV (Hsa)
- Ldha (lactate dehydrogenase A): marker via orthology, IEA based on Ldha (Rno)
- Lepr (leptin receptor): implicated via orthology, IEA based on Lepr (Rno)
- Mdh2 (malate dehydrogenase 2, NAD (mitochondrial)): implicated via orthology, IEA based on mdh-2 (Cel)
- Mmp9 (matrix metallopeptidase 9): marker via orthology, IEA based on Mmp9 (Rno)
- Neurod1 (neurogenic differentiation 1): implicated via orthology, IEA based on NEUROD1 (Hsa)
- Pcsk1 (proprotein convertase subtilisin/kexin type 1): marker via orthology, IEA based on Pcsk1 (Rno)
- Pdx1 (pancreatic and duodenal homeobox 1): marker via orthology, IEA based on Pdx1 (Rno) | implicated via orthology, IEA based on PDX1 (Hsa), pdx1 (Dre)
- Pklr (pyruvate kinase liver and red blood cell): marker via orthology, IEA based on Pklr (Rno)
- Pla2g4a (phospholipase A2, group IVA (cytosolic, calcium-dependent)): implicated via orthology, IEA based on Pla2g4a (Rno)
- Pon1 (paraoxonase 1): implicated via orthology, IEA based on PON1 (Hsa)
- Ppargc1a (peroxisome proliferative activated receptor, gamma, coactivator 1 alpha): marker via orthology, IEA based on Ppargc1a (Rno)
- Prkcb (protein kinase C, beta): implicated via orthology, IEA based on Prkcb (Rno)
- Prkcz (protein kinase C, zeta): implicated via orthology, IEA based on Prkcz (Rno)
- Prnp (prion protein): implicated via orthology, IEA based on Prnp (Rno)
- Ptch1 (patched 1): marker via orthology, IEA based on PTCH1 (Hsa)
- Sbf1 (SET binding factor 1): implicated via orthology, IEA based on Sbf1 (Rno)
- Sdc1 (syndecan 1): marker via orthology, IEA based on SDC1 (Hsa)
- Sod1 (superoxide dismutase 1, soluble): implicated via orthology, IEA based on SOD1 (Hsa)
- Trf (transferrin): implicated via orthology, IEA based on TF (Hsa)
- Tshb (thyroid stimulating hormone, beta subunit): marker via orthology, IEA based on TSHB (Hsa)

Further genes annotated to more specific terms (13):
Hnf1a, H2-Aa, Lep, Pax6, Ccl5, Wfs1, Slc27a1, Adipor2, Coq2, Apoc3, Prdx3, Plac8, Neurog3
